# anti-Mullerian hormone receptor activity

Organism: Sus scrofa
Source: Gene Ontology annotations
Aspect: molecular function
Evidence codes: IEA electronic annotation

Combining with anti-Mullerian hormone to initiate a change in cell activity.

Genes annotated directly (1):
- AMHR2 (anti-Mullerian hormone receptor type 2): enables, IEA

Identifier: GO:1990272
Parent terms: is a protein-hormone receptor activity
